# cholesterol homeostasis

Organism: Bos taurus
Source: Gene Ontology annotations
Aspect: biological process
Evidence codes: IBA biological aspect of ancestor; IEA electronic annotation; ISS sequence or structural similarity

Any process involved in the maintenance of an internal steady state of cholesterol within an organism or cell.

Genes annotated directly (5):
- CYP7A1 (cytochrome P450 family 7 subfamily A member 1): involved in, IEA; IBA
- LAMTOR1 (late endosomal/lysosomal adaptor, MAPK and MTOR activator 1): involved in, IEA; ISS
- NFE2L1 (NFE2 like bZIP transcription factor 1): involved in, ISS PMID:29149604
- NR1H2 (nuclear receptor subfamily 1 group H member 2): involved in, ISS; IBA
- NR1H3 (nuclear receptor subfamily 1 group H member 3): involved in, ISS; IBA; IEA

Genes annotated directly: involved in, IEA (33):
ABCA1, ABCA2, ABCA5, ABCB11, ABCG1, ABCG8, ANGPTL3, APOA1, APOA4, APOA5, APOE, EHD1, HDAC9, HNF4A, HSDL2, INSIG1, LDAH, LIMA1, LRP5, MED13, MYLIP, NPC1, NPC2, OSBPL1A, PLPP6,
RALY, RILP, SCARB1, SIRT1, SOAT1, SOAT2, TSKU, TTC39B

Genes annotated directly: involved in, IBA; IEA (6):
LIPC LDLR LIPG APOA2 NR1H4 APOB

Genes annotated directly: involved in, IBA (9):
- ABCG5 (ATP binding cassette subfamily G member 5)
- APOC3 (apolipoprotein C3)
- LPL (lipoprotein lipase)
- MTTP (microsomal triglyceride transfer protein)
- PLA2G12B (phospholipase A2 group XIIB)
- PNLIP (pancreatic lipase)
- PNLIPRP2 (pancreatic lipase related protein 2)
- PNLIPRP3 (pancreatic lipase related protein 3)
- TTC39D (tetratricopeptide repeat domain 39D)

Genes annotated directly: involved in, ISS (6):
DGAT2, FABP4, GPHR, NR1D1, TMEM97, XBP1

Identifier: GO:0042632
Parent terms: is a sterol homeostasis
